Organism: Macaca mulatta
Source: Gene Ontology annotations
Aspect: biological process
Evidence codes: IBA biological aspect of ancestor; IEA electronic annotation

Genes annotated directly (1):
- CYP11A1 (cytochrome P450 family 11 subfamily A member 1): involved in, IEA; IBA

Genes annotated directly: involved in, IEA (23):
ABCA1, ABCA5, ABCG1, ANGPTL3, APOB, CH25H, CLN6, CLN8, FDX1, FDXR, GBA1, GBA2, LCAT, LIPE, LOC699486, PIP4P1, SCAP, SQLE, SREBF1, STAR, SULT2A1, SULT2B1, TSKU

Genes annotated directly: involved in, IBA (7):
SOAT1, CYP11B1, APOA5, CYP27A1, NSDHL, APOF, CYP11B2

Genes annotated directly: involved in, IBA; IEA (5):
- APOE (apolipoprotein E)
- SOAT2 (sterol O-acyltransferase 2)
- CETP (cholesteryl ester transfer protein)
- APOA1 (apolipoprotein A1)
- APOA4 (apolipoprotein A4)

Further genes annotated to more specific terms (22):
AKR1D1, ARV1, CYP46A1, CYP7A1, DHCR24, DHCR7, FDFT1, G6PD, HMGCR, HMGCS1, IDI1, INSIG1, INSIG2, LBR, LOC720399, LSS, MSMO1, MVD, MVK, PMVK, SC5D, TM7SF2

GO term: cholesterol metabolic process
The chemical reactions and pathways involving cholesterol, cholest-5-en-3 beta-ol, the principal sterol of vertebrates and the precursor of many steroids, including bile acids and steroid hormones. It is a component of the plasma membrane lipid bilayer and of plasma lipoproteins and can be found in all animal tissues.
Identifier: GO:0008203
Synonyms: cholesterol metabolism
Parent terms: is a sterol metabolic process; is a secondary alcohol metabolic process
Child terms with annotated genes: cholesterol biosynthetic process (23); cholesterol catabolic process (4)
